# adherens junction maintenance

Organism: Gallus gallus
Source: Gene Ontology annotations
Aspect: biological process
Evidence codes: IBA biological aspect of ancestor; IEA electronic annotation

The maintenance of an adherens junction. An adherens junction is a cell-cell junction composed of the epithelial cadherin-catenin complex at which the cytoplasmic face of the plasma membrane is attached to actin filaments.

Genes annotated directly (3):
- AFDN (afadin, adherens junction formation factor): involved in, IBA
- C1orf106 (C1orf106 homolog): involved in, IBA; IEA
- FERMT2 (fermitin family member 2): involved in, IEA

Further genes annotated to more specific terms (2):
KIFC2 PLEKHA7

Identifier: GO:0034334
Parent terms: is a adherens junction organization; is a cell-cell junction maintenance
Child terms with annotated genes: zonula adherens maintenance (2)
